Organism: Mus musculus
Source: CellMarker 2.0
Tissue: Glomerulus
Condition: normal

Marker genes (4):
- Pdgfrb (platelet derived growth factor receptor, beta polypeptide): experiment (PMID 32651223)
- Itga8 (integrin alpha 8): experiment (PMID 32651223)
- Des (desmin): experiment (PMID 32651223)
- Gata3 (GATA binding protein 3): experiment (PMID 32651223)

Cell type: Mesangial cell, Glomerulus
Cell Ontology: CL:0000650
Papers: Single-Cell Transcriptome Profiling of the Kidney Glomerulus Identifies Key Cell Types and Reactions to Injury. Journal of the American Society of Nephrology : JASN 2020 (PMID 32651223)
